OTUD4P1 (Homo sapiens): relations recorded in curated interaction databases

OTUD4P1 interacts with AGO4 (BioGRID) [PMID 19167051]; MYCBP (BioGRID) [PMID 33961781].